# Pindolol Action Pathway

Organism: Rattus norvegicus
Source: PathWhiz, Enrichment Map gene sets
Note: members projected from human orthologs

Genes (39):
- Abcc8 (ATP binding cassette subfamily C member 8)
- Abcc9 (ATP binding cassette subfamily C member 9)
- Adrb1 (adrenoceptor beta 1)
- Atp1a1 (ATPase Na+/K+ transporting subunit alpha 1)
- Atp1a2 (ATPase Na+/K+ transporting subunit alpha 2)
- Atp1a3 (ATPase Na+/K+ transporting subunit alpha 3)
- Atp1a4 (ATPase Na+/K+ transporting subunit alpha 4)
- Atp1b1 (ATPase Na+/K+ transporting subunit beta 1)
- Atp1b2 (ATPase Na+/K+ transporting subunit beta 2)
- Atp1b3 (ATPase Na+/K+ transporting subunit beta 3)
- Atp2a2 (ATPase sarcoplasmic/endoplasmic reticulum Ca2+ transporting 2)
- Cacna1c (calcium voltage-gated channel subunit alpha1 C)
- Cacna1g (calcium voltage-gated channel subunit alpha1 G)
- Cacna1h (calcium voltage-gated channel subunit alpha1 H)
- Cacna2d2 (calcium voltage-gated channel auxiliary subunit alpha2delta 2)
- Cacnb1 (calcium voltage-gated channel auxiliary subunit beta 1)
- Chrm2 (cholinergic receptor, muscarinic 2)
- Dlg1 (discs large MAGUK scaffold protein 1)
- Fxyd2 (FXYD domain-containing ion transport regulator 2)
- Hcn4 (hyperpolarization activated cyclic nucleotide-gated potassium channel 4)
- Kcna5 (potassium voltage-gated channel subfamily A member 5)
- Kcnd3 (potassium voltage-gated channel subfamily D member 3)
- Kcne1 (potassium voltage-gated channel subfamily E regulatory subunit 1)
- Kcne2 (potassium voltage-gated channel subfamily E regulatory subunit 2)
- Kcnh2 (potassium voltage-gated channel subfamily H member 2)
- Kcnj11 (potassium inwardly-rectifying channel, subfamily J, member 11)
- Kcnj2 (potassium inwardly-rectifying channel, subfamily J, member 2)
- Kcnj3 (potassium inwardly-rectifying channel, subfamily J, member 3)
- Kcnj4 (potassium inwardly-rectifying channel, subfamily J, member 4)
- Kcnj5 (potassium inwardly-rectifying channel, subfamily J, member 5)
- Kcnj8 (potassium inwardly-rectifying channel, subfamily J, member 8)
- Kcnk1 (potassium two pore domain channel subfamily K member 1)
- Kcnq1 (potassium voltage-gated channel subfamily Q member 1)
- Prkaca (protein kinase cAMP-activated catalytic subunit alpha)
- Scn5a (sodium voltage-gated channel alpha subunit 5)
- Slc8a1 (solute carrier family 8 member A1)
- Snta1 (syntrophin, alpha 1)
- Sntb1 (syntrophin, beta 1)
- Tpm2 (tropomyosin 2)

Identifier: PW000374
